# mitochondria-nucleus signaling pathway

Organism: Rattus norvegicus
Source: Gene Ontology annotations
Aspect: biological process
Evidence codes: ISO sequence orthology

The series of molecular signals that forms a pathway of communication from the mitochondria to the nucleus and initiates cellular changes in response to changes in mitochondrial function.

Genes annotated directly (1):
- Slc25a33 (solute carrier family 25 member 33): involved in, ISO

Identifier: GO:0031930
Synonyms: mitochondria-nucleus signal transduction; mitochondrial signaling pathway; mitochondrial signalling pathway; retrograde response
Parent terms: is a intracellular signal transduction
